Organism: Homo sapiens
Source: Rat Genome Database disease ontology annotations
Evidence codes: EXP inferred from experiment; IDA direct assay; IMP mutant phenotype; ISO sequence orthology

Genes annotated directly (4):
- MX1 (MX dynamin like GTPase 1): EXP from CTD PMID:178595 | susceptibility, IMP PMID:28396461
- PTGS2 (prostaglandin-endoperoxide synthase 2): IMP PMID:18613795
- ACE2 (angiotensin converting enzyme 2): severity, ISO PMID:24800825 | treatment, IDA PMID:24800825
- RIPK3 (receptor interacting serine/threonine kinase 3): ameliorates, ISO PMID:28423682

Disease: avian influenza
An influenza that results in infection located in respiratory tract of humans, domestic and wild birds, has material basis in Influenza A virus (Alphainfluenzavirus influenzae), which is transmitted by contact with infected poultry. At least five strains of avian influenza A viruses (H5N1, H7N3, H7N2, H7N7 and H9N2) are known to cause human infections. The infection has symptom fever, has symptom cough, has symptom sore throat, has symptom muscle aches, has symptom nausea, has symptom diarrhea, has symptom vomiting, has symptom neurologic changes, has symptom pneumonia, and has symptom acute respiratory distress.
Identifier: DOID:4492
Synonyms: Avian Flu; avian influenzas; bird flu; Fowl Plague; influenza in bird; influenza in birds
Parent terms: is a influenza; is a Bird Diseases
